Organism: Homo sapiens
Source: Rat Genome Database disease ontology annotations
Evidence codes: IAGP association of genotype and phenotype

Genes annotated directly (1):
- EDEM3 (ER degradation enhancing alpha-mannosidase like protein 3): IAGP from ClinVar; IAGP from OMIM; IAGP from ClinVar PMID:25741868

Disease: congenital disorder of glycosylation type IIv
A congenital disorder of glycosylation type II that is characterized by neurodevelopmental delay and variable facial dysmorphisms and that has material basis in homozygous or compound heterozygous mutation in the EDEM3 gene on chromosome 1q25.
Identifier: DOID:0051050
Synonyms: CDG2V; congenital disorder of glycosylation, type 2V; EDEM3-RELATED DISORDER
Parent terms: is a congenital disorder of glycosylation type II; is a autosomal recessive disease
